# Leptin Insulin Overlap(Mus musculus)

Organism: Mus musculus (genes given as human orthologs)
Source: Harmonizome dataset WikiPathways Pathways 2014
Set type: pathway

Genes (15):
AKT1, DGKZ, INSR, IRS1, IRS2, JAK2, LEP, LEPR, PDPK1, PIK3CG, PIK3R3, SOCS1, SOCS2, SOCS3, STAT3

Link: http://www.wikipathways.org/instance/WP578_r72579
